Organism: Homo sapiens
Source: Gene Ontology annotations
Aspect: biological process
Evidence codes: IDA direct assay; TAS traceable author statement

Genes annotated directly (2):
- TGM1 (transglutaminase 1): involved in, TAS PMID:14645372
- HRNR (hornerin): involved in, IDA PMID:21282207

GO term: cell envelope organization
A process that is carried out at the cellular level which results in the assembly, arrangement of constituent parts, or disassembly of the cell envelope, everything external to, but not including, the cytoplasmic membrane of bacteria, encompassing the periplasmic space, cell wall, and outer membrane if present.
Identifier: GO:0043163
Synonyms: cell envelope organisation
Parent terms: is a external encapsulating structure organization
